GO term: glycosylation-dependent protein binding
Species: Sus scrofa
Database: Gene Ontology annotations
Description: Binding to a protein upon glycosylation of the target protein.
Identifier: GO:0140032
Parent terms: is a modification-dependent protein binding
Aspect: molecular function
Evidence codes: IEA electronic annotation

Genes annotated directly (1):
- OS9 (OS9 endoplasmic reticulum lectin): enables, IEA
